Organism: Homo sapiens
Source: Harmonizome dataset GO Biological Process Annotations 2015
Set type: biological process

Genes (14):
- AIF1 (allograft inflammatory factor 1)
- CD36 (CD36 molecule (CD36 blood group))
- CD38 (CD38 molecule)
- CHUK (component of inhibitor of nuclear factor kappa B kinase complex)
- DDIAS (DNA damage induced apoptosis suppressor)
- GPX1 (glutathione peroxidase 1)
- GPX3 (glutathione peroxidase 3)
- JAK2 (Janus kinase 2)
- MGST1 (microsomal glutathione S-transferase 1)
- OXR1 (oxidation resistance 1)
- STX2 (syntaxin 2)
- STX4 (syntaxin 4)
- TP53INP1 (tumor protein p53 inducible nuclear protein 1)
- TRPM2 (transient receptor potential cation channel subfamily M member 2)

Set: response to hydroperoxide
Any process that results in a change in state or activity of a cell or an organism (in terms of movement, secretion, enzyme production, gene expression, etc.) as a result of a hydroperoxide stimulus. Hydroperoxides are monosubstitution products of hydrogen peroxide, HOOH. (Gene Ontology, GO_0033194)
Link: http://amigo.geneontology.org/amigo/term/GO:0033194
